# muscle cell projection membrane

Organism: Macaca mulatta
Source: Gene Ontology annotations
Aspect: cellular component
Evidence codes: IBA biological aspect of ancestor; IEA electronic annotation

The portion of the plasma membrane surrounding a muscle cell projection.

Genes annotated directly (1):
- PLEKHO1 (pleckstrin homology domain containing O1): located in, IEA | is active in, IBA

Identifier: GO:0036195
Parent terms: is a cell projection membrane; part of muscle cell projection
